Organism: Mus musculus
Source: DIANA-TarBase v9

Targets supported by HITS-CLIP (76):
Taf1d, Satb1, Pcnx1, Slc52a2, Auh, Gimap7, Xk, F2rl2, Mideas, Arf6, Il6st, Zfp78, Smurf1, Stat4, Zmiz1, Fat1, Hnrnpf, Nup62, Rpa1, Cdca8, Kcnn4, Pitpnb, Sf3b4, Elmod2, Cdv3,
Ubl3, Tars1, Idh2, Mtrex, Alkbh4, Nlk, Irf4, Krt6a, Ly6d, Lgals1, Cep170b, Zfp292, Zfp629, Lnpep, Zbtb41, H13, Rnf111, Ccnd2, Lgmn, Mbnl1, Dazap2, Lif, Dlgap5, Arl2, Atp6v1a,
Shprh, Oga, Dnm1l, Plagl2, Itgb3, Slc19a2, Ppp4c, Socs3, Sdc4, Nfkbid, Dnajc7, Enc1, Alg11, Wasf2, Plcxd2, Vti1a, Itgal, Prr13, Mob4, Rnf145, Smim8, Zmiz2, Trim23, Txnip, Cdk17,
Celf1

microRNA: mmu-miR-6982-5p
